Usher syndrome type 2C
Rattus norvegicus, Rat Genome Database disease ontology annotations

An Usher syndrome type 2 that has material basis in homozygous or compound heterozygous mutation in the ADGRV1 gene on chromosome 5q14.

Identifier: DOID:0110839
Synonyms: USH2C; Usher syndrome IIC; Usher Syndrome, Type IIC
Parent terms: is a digenic disease; is a Usher syndrome type 2
Evidence codes: ISO sequence orthology; ISS sequence or structural similarity

Genes annotated directly (4):
- Adgrv1 (adhesion G protein-coupled receptor V1): ISO from CTD; ISO from OMIM; ISO from ClinVar PMID:14740321; 1 more
- Cnksr1 (connector enhancer of kinase suppressor of Ras 1): ISO from ClinVar PMID:25741868
- Pdzd7 (PDZ domain containing 7): ISO from CTD; ISO from OMIM; ISO from ClinVar PMID:20440071
- Slc4a7 (solute carrier family 4 member 7): ISS from MouseDO
